Organism: Mus musculus
Source: miEAA, miRTarBase mature

microRNAs (12):
mmu-miR-124-3p mmu-miR-3087-3p mmu-miR-3098-5p mmu-miR-329-3p mmu-miR-3471 mmu-miR-362-3p mmu-miR-466i-3p mmu-miR-466q mmu-miR-500-3p mmu-miR-501-3p mmu-miR-543-3p mmu-miR-7b-5p

microRNA set: Aak1
